Drepanopeziza brunnea f. sp. 'multigermtubi' MB_m1: curated Gene Ontology annotations
Source: UniProt-GOA
Evidence codes: EXP inferred from experiment; IDA direct assay

biological process involved in interaction with host (biological process, GO:0051701)
- CFEM6 (Effector CFEM6): involved in, IDA PMID:36439212
- CFEM1 (Effector CFEM1): involved in, IDA PMID:36439212
- CFEM8 (Effector CFEM8): involved in, IDA PMID:36439212
- CFEM9 (Secreted effector CFEM9): involved in, IDA PMID:36439212

extracellular region (cellular component, GO:0005576)
- CFEM6: located in, IDA PMID:36439212
- CFEM1: located in, IDA PMID:36439212
- CFEM8: located in, IDA PMID:36439212
- CFEM9: located in, IDA PMID:36439212

host cell cytoplasm (cellular component, GO:0030430)
- CFEM1: located in, EXP PMID:36439212

host cell nucleus (cellular component, GO:0042025)
- CFEM6: located in, IDA PMID:36439212
- CFEM1: located in, IDA PMID:36439212
- CFEM8: located in, IDA PMID:36439212
- CFEM9: located in, IDA PMID:36439212

host cell plasma membrane (cellular component, GO:0020002)
- CFEM6: located in, IDA PMID:36439212
- CFEM1: located in, IDA PMID:36439212
- CFEM8: located in, IDA PMID:36439212
- CFEM9: located in, IDA PMID:36439212
